Scleroderma, Localized
Homo sapiens, miEAA, HMDD precursor

microRNAs (2):
- hsa-mir-214
- hsa-mir-29a
